microRNA set: NONMMUG036158
Species: Mus musculus
Database: miEAA, NPInter mature

microRNAs (2):
mmu-miR-6394, mmu-miR-31-5p
